TG(16:1(9Z)/20:4(8Z,11Z,14Z,17Z)/18:3(9Z,12Z,15Z))
Homo sapiens, Harmonizome dataset HMDB Metabolites of Enzymes

Link: http://www.hmdb.ca/metabolites/HMDB48978
Set type: metabolite
Association: protein-metabolite associations by manual literature curation
Measurement: association by literature curation

Genes (34):
- MOGAT1 (monoacylglycerol O-acyltransferase 1)
- PNPLA4 (patatin like domain 4, phospholipase and triacylglycerol lipase)
- MOGAT2 (monoacylglycerol O-acyltransferase 2)
- DGAT2 (diacylglycerol O-acyltransferase 2)
- PNPLA3 (patatin like domain 3, 1-acylglycerol-3-phosphate O-acyltransferase)
- APOA1 (apolipoprotein A1)
- CPT2 (carnitine palmitoyltransferase 2)
- SLC27A1 (solute carrier family 27 member 1)
- MOGAT3 (monoacylglycerol O-acyltransferase 3)
- CEL (carboxyl ester lipase)
- PNLIP (pancreatic lipase)
- CETP (cholesteryl ester transfer protein)
- PLB1 (phospholipase B1)
- CPT1A (carnitine palmitoyltransferase 1A)
- APOC3 (apolipoprotein C3)
- CPT1B (carnitine palmitoyltransferase 1B)
- LPL (lipoprotein lipase)
- APOB (apolipoprotein B)
- LIPE (lipase E, hormone sensitive type)
- MGLL (monoglyceride lipase)
- APOE (apolipoprotein E)
- LIPC (lipase C, hepatic type)
- DGAT1 (diacylglycerol O-acyltransferase 1)
- MTTP (microsomal triglyceride transfer protein)
- P4HB (prolyl 4-hydroxylase subunit beta)
- CD36 (CD36 molecule (CD36 blood group))
- APOA5 (apolipoprotein A5)
- LIPF (lipase F, gastric type)
- LIPA (lipase A, lysosomal acid type)
- LIPG (lipase G, endothelial type)
- PNLIPRP1 (pancreatic lipase related protein 1)
- PNLIPRP2 (pancreatic lipase related protein 2 (gene/pseudogene))
- APOA4 (apolipoprotein A4)
- CES1 (carboxylesterase 1)
